# L-glutamate dehydrogenase (NAD+) activity

Organism: Bos taurus
Source: Gene Ontology annotations
Aspect: molecular function
Evidence codes: EXP inferred from experiment; IBA biological aspect of ancestor; IEA electronic annotation; ISS sequence or structural similarity

Catalysis of the reaction: L-glutamate + NAD+ + H2O = 2-oxoglutarate + NH4+ + NADH + H+.

Genes annotated directly (1):
- GLUD1 (glutamate dehydrogenase 1): enables, EXP PMID:14659072; EXP PMID:4365183; IBA; IEA; 1 more

Identifier: GO:0004352
Parent terms: is a L-glutamate dehydrogenase [NAD(P)+] activity
